Organism: Homo sapiens
Source: Harmonizome dataset COMPARTMENTS Experimental Protein Localization Evidence Scores 2025
Set type: cellular component
Association: protein-cellular component associations by integrating evidence from experimental studies
Measurement: association by data aggregation

Genes (1000):
CANX, GRSF1, BCAP31, NPY, GORASP2, GTPBP8, KTN1, G3BP2, PDIA3, TUFM, PCK2, CS, GOLGB1, ZFPL1, PABPC4, SERBP1, ZC3H15, MAP1B, HSPA9, CARS1, GOLM2, S100A6, ETFA, MDH2, NDUFAF2,
SDF4, FXR1, GOLGA2, TRAP1, HSP90B1, CACYBP, TTC1, GRPEL2, LRPPRC, LRRC59, MRPL45, GOPC, ST13, RCAN2, PSMF1, PDCL3, CHCHD2, AKAP1, RRBP1, ATP5F1B, GOLIM4, NDUFV3, TOMM20, KIF11, TMEM87A,
TOMM70, PHB2, LGALS1, EIF4G1, CNTN5, GCN1, ETFB, CCN4, CALB2, APOA4, SHMT2, NAPEPLD, NUDC, SFXN1, SLC30A6, ERC2, AIMP1, HSPD1, COX20, IDH3A, CRYAB, FAM3C, EIF4B, MTDH, CDKN3,
GSDMC, TGOLN2, ACADM, ATG7, AMPH, BSDC1, CLCC1, PDSS2, TFAM, RTN4, IMMT, RPS15, FKBP3, IARS2, TMC3, VAPB, PUM1, PDCL, LMX1A, ECHS1, NDUFAF1, PDXDC1, CDV3, FSCN1, PFDN2,
TJAP1, CFAP157, ASMTL, SPTB, GOLGA1, ELOVL5, ATXN2, MAN1A2, LDLR, FASTKD4, NUCB2, KGD4, GOLM1, SND1, MARS1, KYAT1, LARP4, PKM, SMAD9, AKAP12, UBAP1, CCDC124, PLD5, ALDH6A1, TPD52,
ACAD9, MIPEP, ADA, BORCS6, EGFR, AHNAK2, CSDE1, FRYL, SLC38A10, PYGL, HINT2, OCIAD2, SLC26A8, OTUD3, UBE2C, CNN3, PRRC2C, DPYSL2, PSMA5, OGDH, ARMC10, HSDL2, CNKSR1, TTC19, DOCK3,
CCNB1, TXNL1, HADHA, GCC1, WDR31, GALK1, TOX4, TAB1, LTV1, HAUS6, MAP4, ZC3HAV1L, CORO1B, CFAP119, DNM1L, FKBP4, PLCG1, GARIN2, EMD, ANKIB1, ID2, RASGRF1, SOAT1, DGLUCY, PRDX4,
DOCK5, BAG3, JPT2, YARS1, GARS1, CLPX, ALPL, PPP1R42, YBX1, LARP4B, PI4KB, LSMEM1, UNK, TACC3, KARS1, SLC9A5, P4HA1, MYO5C, GSTP1, PTPN1, KCMF1, NDUFB6, IPO5, DCTN6, ATPAF2,
RC3H1, MAVS, FDX1, SUCLA2, CYP51A1, SNX9, CD2AP, MRPL30, MRPL50, ARFIP1, CAMKK2, G3BP1, COX5B, LGMN, CALU, GNMT, CHCHD3, CHST12, TEFM, STIM1, RPS25, APBB2, SH2D4A, DCAF5, SLC6A14,
JSRP1, LAPTM4A, RGS16, PEG10, MRPS22, VAPA, SLITRK3, EIF3D, ICA1L, GALNT2, PDE8A, FXYD5, PPP4R4, TOMM22, GORASP1, GRPEL1, LGI3, TIMM9, ZSCAN21, RPL35, CSE1L, SHC2, NME7, PDLIM3, RFK,
APOOL, TANC2, FRMD6, PPP2R5E, RPS10, RPS14, PTPRH, COX6B1, IRF9, PRKCA, RPL14, RPL15, CAPRIN1, CREB3L1, CNOT3, ZNF862, PABPC1, PPM1K, CDC50A, CCDC47, PILRB, HSPA5, RPS8, TSTD1, RPL10L,
GBP5, ATP5ME, NIPSNAP2, VPS26C, SPACA9, TXNDC11, UPF3B, RUSC1, CCDC6, PSAT1, MAGED2, SENP2, PPIG, RARS1, INTS12, STAU2, USP2, CIAO2B, GNPDA1, ELMOD1, DNAJC2, SERPINB5, SLC25A31, STOM, PDPR,
PPP6R1, MPP3, TRUB2, LRCH3, ADAMTS1, GAPVD1, DDHD2, COG5, OPTN, CKAP5, TMEM132C, HAL, AHNAK, ZCCHC7, VIL1, VWA5B1, ETHE1, COG7, MRPS9, MTIF2, MAPRE1, CPOX, EIF5, PSMD10, SRPK1,
TIMMDC1, NMT1, BBS4, SYMPK, ERC1, AHR, CAGE1, TTC27, EIF2B3, SCAMP2, CASP8, CALCOCO2, HROB, SYAP1, DNAI1, FAHD1, GNE, PRKCSH, IGF2BP2, YIPF3, BCORL1, UBQLN2, COPE, TRIM3, MIS18A,
LTA4H, EIF4E, TDRKH, HADH, LPIN2, ALDH3A1, ATP2C1, LTN1, CDAN1, CCDC24, LPCAT1, PTPMT1, FUT8, BRCA2, PCDHB11, PPP1R13B, RELA, SRPK2, MAPK6, STRN3, ASCC3, LRGUK, CEP89, MASP2, SOS1,
CSK, MOK, PARP14, PES1, ANKRD40, FADD, SLC1A5, VPS50, IL1R2, AKAP9, CALCOCO1, ANKMY2, RNF111, NLRP14, GOLGA8B, VPS13A, RPL12, KCTD18, YBX3, EIF5AL1, RPS20, PROSER3, OXA1L, PCMT1, TCIRG1,
NAA20, LRRC46, ACBD3, RNF19B, CLPP, LYSMD3, MMP1, EIF3G, LRIG3, AHSA1, EIF3H, IL37, ERAP2, SPAG9, P4HB, MAP2K4, STC2, NQO1, RPL30, EPS8, COA3, CCT2, DRAP1, RPLP1, TMF1,
UCKL1, MRPL41, CYB5R3, TMEM144, HDX, SLC25A13, HSP90AB1, SSBP1, PLCB2, RSL24D1, NTPCR, GPSM2, DTD1, RAB3C, KCNQ2, OTUD5, ZNF70, HDHD5, ATP5IF1, MICOS10, LOC112694756, BEX3, PLEC, MAP1S, HSPB1,
NSFL1C, DRAM2, TACO1, LARP1B, MYO19, LRPAP1, TSC2, SFXN3, ATXN2L, HIBCH, AARS1, MTARC2, CDK16, CTSF, PTCD3, RPS6KA6, PTGES3, EXOC7, TBCB, ZNF598, USO1, PSMB10, GYS1, RENBP, GCA,
FAM13A, CARMIL1, GLUL, SDE2, EIF2S2, S100A2, FMNL3, TOMM40, STK39, RRM1, HOMER3, IKZF3, HGS, RDM1, IKBKG, GOLGA4, ENAH, COASY, GLO1, CFLAR, TSPYL6, CD81, ABCF2, CCNB2, SYNRG,
ZC3HAV1, KNOP1, NR3C1, ADGB, HSP90AA1, KIF5B, IDH3G, LARP1, ZNF263, MARCHF7, HSPB8, CRYZ, FAM114A2, PRPF40B, LIF, FKBP14, BORCS5, LPCAT2, TMEM165, MMAA, GFER, GLG1, KCTD20, RPL9, PBK,
JAKMIP2, MAPK11, LRRFIP1, PPP1R37, SESN2, HARBI1, FAM221A, ELMO2, ALDH4A1, PCMTD1, TMEM44, TECR, BEND3, SLX9, PPFIA1, GPR132, KPNA5, UQCRQ, ANXA3, IDH3B, RAD51, S100A3, NAA16, BAD, GIGYF2,
PPP2R1B, P4HA2, CACTIN, TOMM34, CCN2, ARFGAP2, NF2, SHC1, MTFR1L, FLYWCH1, FLNA, SSH3, CAMKK1, CPVL, MUC12, FBXL12, MAGED1, COX17, ALDH16A1, RCCD1, STRN4, KIAA0753, KASH5, TXN2, ATIC,
MALSU1, MMP15, GAPDH, SEC14L5, IPO4, NIBAN2, GPATCH3, ARHGAP11A, NPPC, ZNF185, ARFGAP1, TIGD7, MVP, OLA1, IL18, TSC1, CCT8, FLII, MICAL1, AKR1B1, AMACR, RNF216, NSDHL, THAP11, ARFGEF1,
PARK7, KANSL2, HSPA6, FBLN5, PRKRA, KAZN, LACTB2, GART, TRIM42, PSMD6, TGM2, ARGLU1, CCDC15, KCNC2, POLK, NFKBIA, FLOT2, HMGN3, SPATA31F1, FRMD5, PLAA, MAGEA11, JPH4, PPP4R2, FBLN1,
DLEC1, CNRIP1, SPDL1, ALG5, MRPS2, FANCA, USP14, FXR2, YWHAE, KIF16B, MRPL10, RPS21, PFKM, KCNF1, YRDC, GRK6, CMC2, CDR2L, GNA12, CLPB, B4GALT1, PRKG1, AZIN2, TBC1D23, NCAPH,
TOMM6, UCHL1, LETM1, PRDX1, RCN1, LCK, POLRMT, TBC1D4, WWC1, AOX1, KCNE5, IGF2BP3, PER3, EIF4G2, SAMM50, SEC61B, ZNF48, SYNJ2BP, ZNF200, BNIP3, IMPDH2, LAX1, CHADL, ZNF287, ARHGDIA,
GPALPP1, TXLNG, BID, TMEM18, PI4K2B, ZNF23, DTYMK, ANAPC16, TYW3, RPS6, CSGALNACT2, CAPN1, PSPH, PJVK, BDH1, AP3B2, SAMD4B, RIPK2, THRA, FMR1, WDR1, GLT1D1, CHMP2B, TRIM26, JAM3,
THSD1, UBE2I, ANKRD34A, DLAT, DDO, DIXDC1, AKT1S1, XPNPEP1, DUS2, PDCD6IP, PLEKHA3, FAM185A, QARS1, HMGCS1, PHGDH, ANXA1, ARHGEF1, COL1A1, TAB3, RNASEH2A, AFTPH, RRP8, CCDC159, CTPS1, UFL1,
ZNHIT6, PRMT5, NFKBIE, DIPK1A, ICE2, LIN9, ABTB1, LPP, AKT3, DNAJB4, AAK1, RPL19, VCP, B2M, OAS3, CEP170, SLC19A2, IRF2, ZNF800, GOLGA3, NCAPG, FLNB, MAN2B1, AKNAD1, KPTN,
DLGAP5, KLC4, ACO2, PSMD8, ZNF7, PDCD5, EXOSC8, R3HCC1, TRIM46, NAA10, GSTM3, LDHA, DDX49, GSR, NUCB1, ACSL4, SPRY3, RBM19, OSBP, CACNA2D3, TIMM50, KLHL7, EPS15, SPATS2L, APEH,
RNF208, STAT1, KPNA1, PSMB3, IFT81, ZC3H4, BNIP3L, GRAP2, EIF3I, GPR108, RGPD1, SWT1, MOSPD3, DMPK, TMEM115, DYNC2H1, RAI14, TEX35, TNRC18, CDK5RAP3, NCBP1, EVC, RSPH3, PACSIN3, EXOSC10,
INTS10, DAAM1, FAM20B, INPP5J, CRELD1, RPL26L1, SLC46A1, LAMTOR1, RPL26, SUDS3, EEF1AKMT1, LMLN, STUB1, TUT7, VPS28, MARCKS, FGFR4, FNIP2, FAM131B, ELOA, SCRN2, SUGT1, SMAD3, BAG6, BLOC1S6,
ANKRD45, CSKMT, ALDH5A1, COL18A1, DHTKD1, LAMC2, ADAMTS15, DDTL, PYM1, SAMTOR, SERTAD2, RHBDD2, ZFYVE16, DNAJC6, LANCL2, TBL2, MYOM2, BAIAP2, CCBE1, RGS3, RNF157, ZMYM4, NPLOC4, SYTL4, NOL7,
PSMC5, THBS2, TMEM25, ATP8B1, LRBA, APBA2, GAK, RFXANK, FTO, MRM3, FAM219A, SPATA7, HBS1L, STXBP4, DYRK1A, SELENOP, MRPS15, PUM2, ATP6V1A, SRP68, EFNB2, ANKZF1, SORT1, TIMM44, NLGN2,
ADCY6, ADCY10, BHMT, ABLIM1, SLC35F2, SNRPD2, RILPL2, USP11, NRP1, RNF207, CHST10, GDAP2, RMDN2, OCIAD1, CCDC186, KCTD21, PFKP, RPS6KB2, SCRN1, ELOF1, S100A10, ASAP2, ATP6V0A4, MBOAT1, TM9SF4,
ZNF211, PPFIBP2, AP4E1, INVS, COPB2, SNX11, ASTE1, AMPD2, VASH2, SGCB, COQ9, RPL38, ZBTB45, FDXR, INSM2, TXNDC5, ALKBH4, SACK1H, EPN1, DNAJC3, NDUFS1, NDUFS4, MICAL2, LYRM7, LRRC8C,
LMTK1, AHCYL1, ATP5MJ, ATP5PF, EPRS1, FAM234B, LINC02560, EBAG9, MSH6, PIGN, LARS1, NECAB1, WASL, RNF25, TCF20, MCM3AP, PUS10, PRKAB1, CCDC182, TFG, ENO1, EIF3E, PRELID1, DNAAF3, ZSWIM1,
TXNDC2, MAP4K2, WDR55, DEPTOR, PEX5, FKBP8, MSTO1, CHGA, TIMCC, SLC18B1, CCDC9B, KIAA0513, SPATC1L, FTCD, PRKCH, SFTPA2, GRAMD2B, TNIP2, DDI2, PTDSS2, URGCP, AASS, ATOSA, AKR1A1, NKTR,
LIMA1, ITGA2B, GIMAP8, ERAL1, ZBED1, CCM2, RIPK1, CCDC106, BAIAP2L1, DHX30, SPART, AXIN2, MARCKSL1, SNAP29, PRRC2A, RFC4, MBNL1, EIF4EBP1, GSK3A, ESD, CEP126, EIF4H, INTS11, TSEN2, COQ8B

Gene set: Cytoplasm
All of the contents of a cell excluding the plasma membrane and nucleus, but including other subcellular structures. (Gene Ontology, GO_0005737)
Link: http://purl.obolibrary.org/obo/GO_0005737
